Gene set: Vitamin B12-responsive methylmalonic acidemia type cblA ORPHA:79310
Species: Homo sapiens
Database: Enrichr library Orphanet Augmented 2021
Set type: genes associated with a disease
Resource: http://www.orphadata.org/

Genes (101):
- SHOC2 (SHOC2 leucine rich repeat scaffold protein)
- XRN1 (5'-3' exoribonuclease 1)
- SCP2 (sterol carrier protein 2)
- PCMTD1 (protein-L-isoaspartate (D-aspartate) O-methyltransferase domain containing 1)
- IBTK (inhibitor of Bruton tyrosine kinase)
- ACSM2B (acyl-CoA synthetase medium chain family member 2B)
- TUT7 (terminal uridylyl transferase 7)
- FBXL4 (F-box and leucine rich repeat protein 4)
- BKGD (beta-keto-L-gulonate decarboxylase)
- ZNF563 (zinc finger protein 563)
- STAM2 (signal transducing adaptor molecule 2)
- SP100 (SP100 nuclear body protein)
- ZNF654 (zinc finger protein 654)
- MTRES1 (mitochondrial transcription rescue factor 1)
- KLHL28 (kelch like family member 28)
- ERAP1 (endoplasmic reticulum aminopeptidase 1)
- TCAF2 (TRPM8 channel associated factor 2)
- VPS4B (vacuolar protein sorting 4 homolog B)
- TANK (TRAF family member associated NFKB activator)
- SPPL2A (signal peptide peptidase like 2A)
- GANC (glucosidase alpha, neutral C)
- TCEANC (transcription elongation factor A N-terminal and central domain containing)
- PYROXD1 (pyridine nucleotide-disulphide oxidoreductase domain 1)
- CEPT1 (choline/ethanolamine phosphotransferase 1)
- USP15 (ubiquitin specific peptidase 15)
- METTL14 (methyltransferase 14, N6-adenosine-methyltransferase non-catalytic subunit)
- CYP4V2 (cytochrome P450 family 4 subfamily V member 2)
- XAF1 (XIAP associated factor 1)
- ACSM2A (acyl-CoA synthetase medium chain family member 2A)
- KCTD18 (potassium channel tetramerization domain containing 18)
- GIMAP2 (GTPase, IMAP family member 2)
- TMBIM4 (transmembrane BAX inhibitor motif containing 4)
- ZNF44 (zinc finger protein 44)
- ALG11 (ALG11 alpha-1,2-mannosyltransferase)
- CYP20A1 (cytochrome P450 family 20 subfamily A member 1)
- THAP6 (THAP domain containing 6)
- PGGT1B (protein geranylgeranyltransferase type I subunit beta)
- METTL25 (methyltransferase like 25)
- ACADSB (acyl-CoA dehydrogenase short/branched chain)
- CYLD (CYLD lysine 63 deubiquitinase)
- SEPSECS (Sep (O-phosphoserine) tRNA:Sec (selenocysteine) tRNA synthase)
- DENND1B (DENN domain containing 1B)
- TTC39B (tetratricopeptide repeat domain 39B)
- RNASEL (ribonuclease L)
- SLC25A30 (solute carrier family 25 member 30)
- PEX2 (peroxisomal biogenesis factor 2)
- PIK3C3 (phosphatidylinositol 3-kinase catalytic subunit type 3)
- AP5M1 (adaptor related protein complex 5 subunit mu 1)
- WDR7 (WD repeat domain 7)
- LNPEP (leucyl and cystinyl aminopeptidase)
- PUS10 (pseudouridine synthase 10)
- MMAA (metabolism of cobalamin associated A)
- ASB8 (ankyrin repeat and SOCS box containing 8)
- TRIM69 (tripartite motif containing 69)
- TPK1 (thiamin pyrophosphokinase 1)
- FMO5 (flavin containing dimethylaniline monoxygenase 5)
- LPAR6 (lysophosphatidic acid receptor 6)
- TAOK3 (TAO kinase 3)
- DECR1 (2,4-dienoyl-CoA reductase 1)
- TBCK (TBC1 domain containing kinase)
- SCYL3 (SCY1 like pseudokinase 3)
- TRIM22 (tripartite motif containing 22)
- CNOT6L (CCR4-NOT transcription complex subunit 6 like)
- TMEM220 (transmembrane protein 220)
- ZNF148 (zinc finger protein 148)
- NMRK1 (nicotinamide riboside kinase 1)
- GBP4 (guanylate binding protein 4)
- CLN5 (CLN5 lysosomal BMP synthase)
- USP38 (ubiquitin specific peptidase 38)
- FGGY (FGGY carbohydrate kinase domain containing)
- ZNF277 (zinc finger protein 277)
- MIA2 (MIA SH3 domain ER export factor 2)
- ETFBKMT (electron transfer flavoprotein subunit beta lysine methyltransferase)
- SETDB2 (SET domain bifurcated histone lysine methyltransferase 2)
- NUDT9 (nudix hydrolase 9)
- STX17 (syntaxin 17)
- CTSO (cathepsin O)
- ADH4 (alcohol dehydrogenase 4 (class II), pi polypeptide)
- POLK (DNA polymerase kappa)
- DCUN1D1 (defective in cullin neddylation 1 domain containing 1)
- CDC37L1 (cell division cycle 37 like 1, HSP90 cochaperone)
- APOL6 (apolipoprotein L6)
- ZMYM6 (zinc finger MYM-type containing 6)
- SLC10A7 (solute carrier family 10 member 7)
- ABHD18 (abhydrolase domain containing 18)
- ETFDH (electron transfer flavoprotein dehydrogenase)
- VCPIP1 (valosin containing protein interacting protein 1)
- IYD (iodotyrosine deiodinase)
- CCDC7 (coiled-coil domain containing 7)
- MTERF1 (mitochondrial transcription termination factor 1)
- RABL3 (RAB, member of RAS oncogene family like 3)
- ZNF441 (zinc finger protein 441)
- ABCA6 (ATP binding cassette subfamily A member 6)
- GIN1 (gypsy retrotransposon integrase 1)
- SAR1B (secretion associated Ras related GTPase 1B)
- ZNF564 (zinc finger protein 564)
- TPRG1 (tumor protein p63 regulated 1)
- HCFC2 (host cell factor C2)
- NCK1 (NCK adaptor protein 1)
- KMO (kynurenine 3-monooxygenase)
- N4BP2L1 (NEDD4 binding protein 2 like 1)
